Relations of Homo sapiens OR6C75 in curated interaction databases, through Pathway Commons

OR6C75 interacts with TP53 (BioGRID) [PMID 32807901].